GO term: pteridine-containing compound metabolic process
Species: Gallus gallus
Database: Gene Ontology annotations
Description: The chemical reactions and pathways involving any compound containing pteridine (pyrazino(2,3-dipyrimidine)), e.g. pteroic acid, xanthopterin and folic acid.
Identifier: GO:0042558
Synonyms: pteridine and derivative metabolic process; pteridine and derivative metabolism; pteridine-containing compound metabolism
Parent terms: is a metabolic process
Child terms with annotated genes: folic acid-containing compound metabolic process (16); pteridine-containing compound biosynthetic process (17); pteridine-containing compound catabolic process (2); tetrahydrobiopterin metabolic process (6)
Aspect: biological process
Evidence codes: IEA electronic annotation

Genes annotated directly (3):
- GCH1 (GTP cyclohydrolase 1): involved in, IEA
- MTR (5-methyltetrahydrofolate-homocysteine methyltransferase): involved in, IEA
- QDPR (quinoid dihydropteridine reductase): involved in, IEA

Further genes annotated to more specific terms (18):
TYMS, MTHFD1L, ALDH1L2, PTS, FPGS, GGH, DHFR, MTHFR, MTHFD1, SHMT1, MTHFD2L, PCBD2, SPR, PCBD1, SLC46A1, MTHFS, MTHFD2, MTRR
